# obsolete abnormal cilium motility

Organism: Xenopus laevis
Source: Xenbase phenotype annotations

Genes whose perturbation gives this phenotype (4):
- cfap206.L (cilia and flagella associated protein 206 L homeolog): CRISPR PMID:32376681
- anks1a.L (ankyrin repeat and sterile alpha motif domain containing 1A L homeolog): morpholino injection PMID:33504787
- cfap43.L (cilia and flagella associated protein 43 L homeolog): CRISPR PMID:31884020; morpholino injection PMID:31884020
- cfap53.L (cilia and flagella associated protein 53 L homeolog): morpholino injection PMID:26538025

Identifier: XPO:0133505
